infantile parkinsonism-dystonia 2
Homo sapiens, Rat Genome Database disease ontology annotations

A movement disease characterized by parkinsonism, dystonia, poor fine motor skills, and autonomic dysfunction including abnormal sweating, cold extremities, and poor sleep that has material basis in homozygous mutation in the SLC18A2 gene on chromosome 10q25.3.

Identifier: DOID:0070490
Synonyms: brain dopamine-serotonin vesicular transport disease; brain monoamine vesicular transport disease; PKDYS2; SLC18A2-RELATED CONDITION
Parent terms: is a autosomal recessive disease; is a dopamine transporter deficiency syndrome
Evidence codes: IAGP association of genotype and phenotype

Genes annotated directly (2):
- GATA1 (GATA binding protein 1): IAGP from ClinVar PMID:25741868
- SLC18A2 (solute carrier family 18 member A2): IAGP from ClinVar; IAGP from OMIM; IAGP from ClinVar PMID:23363473; 4 more
